Organism: Mus musculus (genes given as human orthologs)
Source: Harmonizome dataset MPO Gene-Phenotype Associations
Set type: phenotype
Association: gene-phenotype associations from phenotyping studies of knockout mice
Measurement: association by various assays depending on phenotype

Genes (36):
KLF13, KMT2A, TMPO, ANK1, MIR451A, STEAP3, JAK2, TET2, SAC3D1, NCOR2, KIT, EPOR, VHL, MIR144, CCNE1, LCN2, PKLR, ZFPM1, IL2RB, OPRM1, SPTA1, SH2B3, ARID4A, ATP4A, SIN3B,
EPO, FBXO7, CEBPA, PTPN6, SMAP1, GATA1, AHSP, LYN, MED30, GATA2, DCK

Gene set: increased erythroid progenitor cell number
greater numbers of progenitors of the erythrocyte lineage (Mammalian Phenotype Ontology, MP_0003135)
Link: http://www.informatics.jax.org/searches/Phat.cgi?id=MP:0003135
